Gene set: leg
Species: Homo sapiens
Database: Harmonizome dataset GeneRIF Biological Term Annotations
Description: A limb of an animal used especially for supporting the body and for walking. (BRENDA Tissue and Enzyme Source Ontology, BTO_0000721)
Set type: biological term
Association: gene-biological term associations from literature-supported statements describing functions of genes
Measurement: association by literature curation

Genes (61):
ACE, ACKR1, ACTN3, ADRA2B, AMPH, ATP1A1, ATP1A2, ATP4B, B2M, BCL6, BTBD9, CDH2, CDKN2A, COL12A1, COL3A1, COL6A1, CXCL12, CXCR4, DARS1, DEFA1, DEFA3, DRD2, EDN1, EPO, F13A1,
F2, F5, FOXP1, GJA1, GNE, HFE, IGF1, IGH, IL1B, IL6, IRF4, ITGAV, ITGB3, LEPR, LMNA, MAP2K5, MEIS1, MET, MPZL1, MTOR, MYD88, NOS3, NPPA, NPPB, NRP1,
OSM, PRKN, PTPRD, SDC4, SLC6A3, TBC1D4, TGFB1, TNF, TOX3, TPM2, VEGFA
